Organism: Homo sapiens
Source: miEAA, miRTarBase mature

microRNAs (35):
- hsa-let-7f-2-3p
- hsa-miR-1183
- hsa-miR-1185-1-3p
- hsa-miR-1185-2-3p
- hsa-miR-1277-5p
- hsa-miR-1297
- hsa-miR-142-3p
- hsa-miR-190a-3p
- hsa-miR-190a-5p
- hsa-miR-190b-5p
- hsa-miR-21-3p
- hsa-miR-218-5p
- hsa-miR-26a-5p
- hsa-miR-26b-5p
- hsa-miR-3163
- hsa-miR-331-3p
- hsa-miR-3924
- hsa-miR-410-3p
- hsa-miR-4272
- hsa-miR-4465
- hsa-miR-4668-5p
- hsa-miR-5011-5p
- hsa-miR-548ae-3p
- hsa-miR-548ah-3p
- hsa-miR-548aj-3p
- hsa-miR-548am-3p
- hsa-miR-548aq-3p
- hsa-miR-548j-3p
- hsa-miR-548u
- hsa-miR-548x-3p
- hsa-miR-5582-3p
- hsa-miR-5683
- hsa-miR-5697
- hsa-miR-6083
- hsa-miR-7161-5p

microRNA set: ZNF608
